Overweight
Homo sapiens, Harmonizome dataset DisGeNET Gene-Phenotype Associations

Link: https://www.disgenet.org/browser/0/1/0/C0497406
Set type: phenotype
Association: gene-phenotype associations curated from genetic association studies
Measurement: genetic association by data aggregation from genome-wide association and other genetic association studies

Genes (27):
- AP4B1 (adaptor related protein complex 4 subunit beta 1)
- AP4E1 (adaptor related protein complex 4 subunit epsilon 1)
- KCNJ11 (potassium inwardly rectifying channel subfamily J member 11)
- LEPR (leptin receptor)
- INS (insulin)
- BLK (BLK proto-oncogene, Src family tyrosine kinase)
- APPL1 (adaptor protein, phosphotyrosine interacting with PH domain and leucine zipper 1)
- HNF4A (hepatocyte nuclear factor 4 alpha)
- KLF11 (KLF transcription factor 11)
- CEL (carboxyl ester lipase)
- ABCC8 (ATP binding cassette subfamily C member 8)
- CFAP418 (cilia and flagella associated protein 418)
- AP4M1 (adaptor related protein complex 4 subunit mu 1)
- ZDHHC24 (zDHHC palmitoyltransferase 24)
- ACADVL (acyl-CoA dehydrogenase very long chain)
- PAX4 (paired box 4)
- NEUROD1 (neuronal differentiation 1)
- PPP3CA (protein phosphatase 3 catalytic subunit alpha)
- PDX1 (pancreatic and duodenal homeobox 1)
- GCK (glucokinase)
- IGSF1 (immunoglobulin superfamily member 1)
- AP4S1 (adaptor related protein complex 4 subunit sigma 1)
- HDAC8 (histone deacetylase 8)
- HNF1A (HNF1 homeobox A)
- BBS1 (Bardet-Biedl syndrome 1)
- THOC2 (THO complex subunit 2)
- TRIP4 (thyroid hormone receptor interactor 4)
